# regulation of resting membrane potential

Organism: Danio rerio
Source: ZFIN single-gene phenotypes, by affected structure or process
Aspect: biological process

Any process that modulates the establishment or extent of a resting potential, the electrical charge across the plasma membrane, with the interior of the cell negative with respect to the exterior. The resting potential is the membrane potential of a cell that is not stimulated to be depolarized or hyperpolarized.

Genes whose perturbation gives this phenotype (1):
- atp1a2a (ATPase Na+/K+ transporting subunit alpha 2a): (disrupted) TU + MO1-atp1a2a ZDB-PUB-121102-40

Identifier: GO:0060075
Synonyms: regulation of resting potential
Parent terms: is a regulation of membrane potential
